anterior/posterior pattern specification
Bos taurus, Gene Ontology annotations

The regionalization process in which specific areas of cell differentiation are determined along the anterior-posterior axis. The anterior-posterior axis is defined by a line that runs from the head or mouth of an organism to the tail or opposite end of the organism.

Identifier: GO:0009952
Parent terms: is a regionalization
Child terms with annotated genes: somitogenesis (13); thorax and anterior abdomen determination (2); anterior/posterior axis specification (22); rostrocaudal neural tube patterning (1); neural plate anterior/posterior regionalization (2)
Aspect: biological process
Evidence codes: IBA biological aspect of ancestor; IEA electronic annotation

Genes annotated directly (2):
- CELSR1 (cadherin EGF LAG seven-pass G-type receptor 1): involved in, IEA
- CELSR2 (cadherin EGF LAG seven-pass G-type receptor 2): involved in, IEA

Genes annotated directly: involved in, IBA (18):
HOXA3, BHLHE40, HOXB7, HOXD3, HOXB5, HEYL, HOXD9, HES4, HOXA5, HOXB4, HOXC5, HELT, HES2, HOXA7, HOXC6, HES1, HEY1, HOXC9

Further genes annotated to more specific terms (34):
CDX2, CDX4, CER1, COBL, CRB2, DLL1, FOXB1, FOXC1, FOXC2, FZD5, KRIT1, LEFTY1, LFNG, MESP1, MESP2, NEUROG1, NKX3-1, OTX2, PLD6, PLXNA2, PRICKLE1, SEMA3C, SHH, SIX2, SSBP3,
TASOR, TBX18, TDRD1, TDRD5, TDRD6, TDRD7, TDRKH, TIFAB, WNT5A
